Phenotype: chemical compound accumulation: decreased (dityrosine)
Species: Saccharomyces cerevisiae S288C
Database: Saccharomyces Genome Database phenotype annotations
Parent terms: is a chemical compound accumulation: decreased

Genes whose perturbation gives this phenotype (3):
- DIT2 (putative cytochrome P450): unspecified, classical genetics, spores contain less than 0.05% of the dityrosine present in wildtype PMID:2249774
- GCN1 (Gcn1p): reduction of function, homozygous diploid, dityrosine is a sporulation-specific component of the outermost osmiophilic layers of the ascospore  PMID:3512567
- DIT1 (Dit1p): unspecified, classical genetics, spores contain less than 0.05% of the dityrosine present in wildtype PMID:2249774
